# r3 part of anteroventral cochlear nucleus

Organism: Mus musculus
Source: Enrichr library Allen Brain Atlas
Set type: genes expressed above or below the brain average in a brain structure
Resource: http://www.brain-map.org/

Up-regulated or higher (301):
Abca4, Ace, Acer2, Ackr5, ACSM2A, Acy1, Adgrf2, Adgrf3, Adgrg3, Adgrg4, Adgrg7, Alkbh4, Alpl, Ankrd29, Antxrl, Anxa9, Aqp5, Arhgef12, Arid5a, Asb11, Asb2, Atad2b, Atp2a3, Atp4a, Bcam,
Birc5, Bnc2, C10ORF76, C12ORF71, C15ORF43, C1ORF100, C1ORF115, C2ORF40, C2ORF50, C3ORF18, C8b, Ca7, Cbln4, Ccdc117, Ccdc126, Ccdc63, Ccdc85a, Cd28, Cd74, Cdc37, Cdh15, Cdh17, Cdh3, Cenph, Cep70,
Chd7, Chrac1, Chrna9, Cldn1, Cldn2, Clec4n, Cntn5, Col8a1, Col9a3, Cox4i2, Cryba2, Cryz, Cxcr5, CXORF65, Cyp20a1, Cyp27a1, CYP2F1, CYP4F12, Cysltr1, Dctd, Dennd10, Dhrs3, Dipk1c, Dnajc5g, Dppa5a,
Edar, Eef1akmt2, Elf2, Elovl2, Emx2, Eng, Epn3, Esrrb, Ezr, Fbxl21, Fbxl9, Fbxo40, Fcer1a, Fgf2, Fignl1, Fkbp7, Fmn1, Folr1, Foxd1, Foxd4, Fzd4, Fzd9, Gas6, Gbp2, Gemin6,
Ggh, Gja5, Glb1l2, Gldn, Gnat3, Gng13, Gosr1, Gpr119, Gprc5c, Grtp1, Grxcr2, Gsx1, Gsx2, Gzma, Hic1, Hnf1a, Hoxa9, Hp, Hpgd, Id1, Ifne, Igfbp2, Il6, Inhbb, Kank2,
Kcne2, Kcnk1, Kcnk18, Kcnq4, Kdm6a, KIAA0247, KIAA1614, Krt23, Lcorl, Ldaf1, Lgals3, LOC100130301, LOC81691, Lpp, Lpxn, Lrat, Lrrc8a, Lsamp, Mafb, Mapk1ip1l, Mex3a, Mgp, Mmrn2, Morc1, Mr1,
Mrpl1, Ms4a3, Mthfd1, Mtus1, Myh14, Nbr1, Ndp, Nfe2, Nfya, Ngfr, Nnmt, Nol10, Notch2, Notch3, Npff, Nrarp, Nrm, Nrtn, Ntrk1, Ooep, Or51b6, Or51s1, Or52b4, Or6a2, Or6k2,
Osgin1, Otx2, P2ry13, Pacsin2, Pag1, Pbxip1, Pcgf1, Pcna, Pcolce, Pggt1b, Pgpep1, Pik3c2a, Pkn2, Pla2g6, Plin2, Pnma3, Pold4, Pomc, Pou2f1, Pou2f3, Prelid2, Prpf4, Psapl1, Psd2, Ptafr,
Pth1r, Ptpn6, Pus3, Pygm, Ranbp10, Rec8, Renbp, Rgs1, Rhbdf2, Rhpn1, Rinl, Ropn1l, Rorc, Rptn, Rtel1, Rtl4, S1pr3, Saxo2, Sema7a, Sephs2, Serpinb9, Serpinf1, Serpinh1, Slc12a7, Slc16a4,
Slc16a9, Slc22a4, Slc24a5, Slc25a31, Slc26a2, Slc2a10, Slc2a5, Nat2, Slc39a2, Slc6a18, Smc1b, Snx24, Sostdc1, Sox6, Spatc1, Sprr3, Spryd4, Sspo, St7, Stard13, Stk17b, Stk24, Strc, Stxbp3, Styk1,
Suv39h2, Svep1, Synrg, Syvn1, Taf4b, Taf5, Tas2r146-ps1, Tbc1d7, Tbx10, Tek, Tekt4, Tfap4, Tfpi2, Timd4, Tle3, Tlx1, TMEM110-MUSTN1, Tmem120b, Tmem154, Tmem186, Tns2, Tor3a, TP53BP2, Trpc5, Trpm3,
Trpv4, Tsfm, Tssc4, TTC30A, Ube2d2a, Ube2t, Ube3b, Unc13d, Unc5cl, Vcam1, Vsx1, Vwa3a, Vwa5b1, Wdr55, Wdr86, Wdsub1, Wfdc2, Whrn, Wls, Xkr8, Yipf6, Zfp488, ZNF175, ZNF267, ZNF616,
ZNF627

Down-regulated or lower (300):
Abi1, Actr8, Adcyap1r1, Adgra1, Adh4, Aff4, Agbl1, Agl, Agpat1, Akap11, Akt1s1, Alg5, Hap1, Arl16, Arnt2, Arvcf, Astn1, Ate1, Atg9b, Atp2b4, Atp8a1, B3GNT1, B4galnt2, Bank1, Bbs4,
Bhlhb9, Bmper, Brd1, Brd3, Bsdc1, C11ORF73, C12ORF45, C12ORF50, C19ORF53, C19ORF66, C1ORF174, C5ORF51, Cacng4, Camkk1, Camsap3, Cd80, Cdh10, Cdh13, Cdh8, Cdk10, Cdk4, Chd5, Chfr, Cib2, Cidea,
Clcn1, Clcn2, Clcn7, Clcnkb, Cnpy3, Cpne6, Creg2, Creld2, Crhbp, Crppa, Csmd3, Cspg5, Ctns, Cyld, Dbndd2, Dcp1b, Dcun1d4, Ddost, Dera, Dguok, Dnajc25, Donson, Eif2s2, Eif3e, Erp44,
Esd, Fam167b, Fam50a, Fam76a, Farsb, Fbxl12, Fbxl2, Fbxo10, Fbxo25, Fbxw11, Fbxw2, Fcna, Flna, Fscn1, Fubp3, Fuca1, Fxyd6, Fzr1, Gap43, Garnl3, Gdf15, Gdf3, Get1, Gnao1, Gnl2,
Golga5, Gpc2, Gpm6a, Gpr107, Gps1, Grb2, Grid1, Grin3a, Gtf3c2, Gtpbp4, Haus6, Hdgfl3, Helt, Herc4, Hjv, Hnrnpab, Hpcal4, Htt, Ica1l, Ids, Ift172, Ift54, Itgb1, Jag2, Jpt1,
Kcnn3, Khsrp, Klhl7, Kntc1, L1cam, L3mbtl1, Lhfpl4, Lmod3, Lpcat1, Lrrc4b, Lrrc7, Ly6h, Lyrm4, Mapk11, Mapkbp1, Mapt, Mboat7, Mecp2, Med11, Meox2, Mid2, Mlc1, Mospd3, Mrm2, Mrpl50,
Mrps5, Mrps6, Myef2, Myh13, N4bp1, Ncam1, Drg1, Nfatc2, Nfrkb, Nlgn1, Nsf, Nub1, Nudcd1, Nudt11, Nxph1, Olfm2, Oprl1, Oscp1, P4htm, Pafah1b1, Pam, Pcdh11x, Pcdh19, Pcnp, Pdpk1,
Pdxp, Pgam5, Phlpp2, Pias2, Pilra, Pitx1, Pkd1l1, Pkia, Pkmyt1, Plp2, Pnck, Pom121l2, Ppp1cb, Ppp2r1a, Ppp3ca, Prkg2, Prokr2, Prrc2b, Psd, Psme1, Ptbp2, Ptov1, Ptp4a1, Ptprg, Ptpro,
Pym1, Rab3gap1, Rasgef1a, Rasgrf2, Rbbp7, Rerg, Rgs10, Rhov, Rnf168, Rnpep, Rpl21, Rpl37a, Rprd1b, Rps6ka4, Rtl1, Sack1f, Scn2a, Scn3b, Sdf4, Sema4f, Set, Sez6l, Sf3b1, Sgcb, Sgsm2,
Sh3glb2, Shc3, Sigirr, Sim2, Slc1a4, Slc24a3, Slc27a3, Slc7a4, Slc8a1, Smarca1, Snapc2, Spesp1, Spint4, Spock3, Sppl3, Spred3, Srsf3, St6galnac5, St8sia3, Stard4, Strn, Susd2, Tafa5, Tcerg1l, Tent5a,
Tex13b, Tfap2c, Tfe3, Thsd7b, Timcc, Tll2, Tmeff2, Tmem201, Tmem238, Tmem50a, Tmem87b, Tnfrsf13c, Tnnt3, Tpst1, Trerf1, Trp53bp1, Trub2, Ttc7, Ttyh3, Txndc17, Tyw3, Ube2q2, Ube2r2, Uchl3, Unc13a,
Usp27x, Usp29, Usp6nl, Vapa, Vezf1, Vgf, Vstm2b, Wac, Wipf2, Wipi2, Wrnip1, Ythdc2, Zcchc12, Zcchc18, Zfp1, Zfp57, Zfp74, Zfp879, Zfr, Zfr2, Zfyve16, Zmym2, Zmym6, ZNF483, ZNF773
